Dihydropteridine reductase deficiency
Homo sapiens, Enrichr library Rare Diseases GeneRIF ARCHS4 Predictions

Set type: genes associated with a disease
Resource: https://www.ncbi.nlm.nih.gov/gene/about-generif

Genes (200):
A1CF, A2M, ABCB4, ABCC2, ABCC6, ABCG5, ABCG8, ACOT12, ACOX2, ACSM2A, ACSM2B, ACSM5, ADH1A, ADH1B, ADH4, ADH6, AFM, AGFG2, AGT, AGXT, AGXT2, AHSG, AKR1C4, ALB, ALDH1L1,
ALDH2, ALDH4A1, AMBP, ANG, ANGPTL3, ANGPTL8, AOX1, APCS, APOA2, APOA5, APOC1, APOC2, APOC3, APOC4-APOC2, APOH, APOM, ARG1, ASGR1, ASGR2, BAAT, BHMT, BHMT2, C2, C2orf72, C3,
C4A, C4B, C4BPA, C5, C6, C8A, C8B, CES1, CFB, CFHR2, CFHR5, CFI, CP, CPB2, CYP2A6, CYP2C18, CYP2C8, CYP2C9, CYP2D6, CYP2E1, CYP4A11, CYP4F2, CYP8B1, DEPP1, DPYS,
EHHADH, ENTPD5, EPHX1, F10, F11, F12, F13B, F2, F5, F7, F9, FGA, FGB, FGG, FGL1, FMO3, FMO5, FTCD, G6PC1, GATM, GC, GJB1, GLYAT, GLYCTK, GOLT1A,
GPT, GYS2, HABP2, HAO1, HAO2, HGD, HGFAC, HNF4A, HNMT, HP, HPD, HPN, HPR, HPX, HRG, HSD17B6, HYAL1, INHBC, ITIH1, ITIH2, ITIH3, ITIH4, KNG1, LDHD, MAN1A1,
MAOB, MAT1A, MBL2, MLXIPL, MST1, MST1P2, MTARC2, MTND4P20, NR0B2, NR1H4, NR1I2, ORM1, ORM2, OTC, PAH, PC, PCK1, PCK2, PCSK6, PIPOX, PLA2G12B, PLG, PON1, POR, PROC,
PRODH2, RBP4, RBP5, RGN, RNF128, RP11-407N17.3, RP11-903H12.5, RP4-608O15.3, SAA4, SCP2, SEC16B, SELENOP, SEMA4G, SERPINA1, SERPINA10, SERPINA11, SERPINA3, SERPINA4, SERPINA5, SERPINA7, SERPINC1, SERPIND1, SERPINF1, SERPINF2, SLC10A1,
SLC22A1, SLC22A7, SLC25A47, SLC28A1, SLC2A2, SLC38A3, SLC38A4, SLCO1B1, SMLR1, TDO2, TF, TFR2, TM4SF5, TMEM176A, TMEM176B, TMEM37, TMPRSS6, TMT1A, UGT1A4, UGT1A9, UGT2B10, UGT2B15, UGT2B4, UGT2B7, VTN
